microRNA set: negative regulation of macrophage proliferation (GO:0120042)
Species: Mus musculus
Database: miEAA, GO Annotations indirect mature

microRNAs (1):
mmu-miR-487b-3p
